Organism: Drosophila melanogaster
Source: FlyBase gene groups

Members (1):
- PGRP-SA (Peptidoglycan recognition protein SA)

Gene group: L,d-carboxypeptidases (LDCPEPT)
Identifier: FBgg0001767
Parent terms: subgroup of Peptidases (PEPT)
